Compounds and their targets, Probes & Drugs
Organism: Homo sapiens

PD061453: 56K.02/CGD6_20 (biochemical pActivity 6.34)
WAY-338745: 56K.02/CGD6_20 (biochemical pActivity 6.34)
PD242677: 56K.02/CGD6_20 (biochemical pActivity 6.44)
PD061696: 56K.02/CGD6_20 (biochemical pActivity 6.9)
WAY-336893: 56K.02/CGD6_20 (biochemical pActivity 7.0)
PD242610: 56K.02/CGD6_20 (biochemical pActivity 7.28)
WAY-389851: 56K.02/CGD6_20 (biochemical pActivity 7.3)
IMPDH-IN-3: 56K.02/CGD6_20 (biochemical pActivity 7.34)
MMV676053: 56K.02/CGD6_20 (biochemical pActivity 7.44)
WAY-601625: 56K.02/CGD6_20 (biochemical pActivity 7.55)
PD061910: 56K.02/CGD6_20 (biochemical pActivity 7.6)
PD217381: 56K.02/CGD6_20 (biochemical pActivity 7.86); RORC (biochemical pActivity 4.95); AMPC (biochemical pActivity 4.7)
IMPDH2-IN-2: 56K.02/CGD6_20 (biochemical pActivity 8.92); GUAB (biochemical pActivity 8.0)
PD060249: 6PGL (biochemical pActivity 5.0); PGD (inhibitor)
LOTILANER: 8239847 (antagonist)
BFF-816: AADAT (biochemical pActivity 4.87)
BFF 122: AADAT (biochemical pActivity 6.0; cellular pActivity 6.04)
US10065972, Example 396: AADAT (biochemical pActivity 7.12)
US10065972, Example 281: AADAT (biochemical pActivity 7.57)
compound 3 [Tuttle et al., 2013]: AADAT (biochemical pActivity 7.9); KYAT3 (biochemical pActivity 5.91); KYAT1 (biochemical pActivity 5.69)
US10065972, Example 560: AADAT (biochemical pActivity 7.94)
PD139127: AADAT (covalent)
PD139148: AADAT (covalent)
PD139152: AADAT (covalent)
PD139153: AADAT (covalent)
PD139150: AADAT (covalent; biochemical pActivity 5.48)
PD139138: AADAT (covalent; biochemical pActivity 5.98)
PD139140: AADAT (covalent; biochemical pActivity 6.24)
PD139130: AADAT (covalent; biochemical pActivity 6.46)
US8933095, 18: AADAT (covalent; biochemical pActivity 6.48)
PD139413: AADAT (covalent; biochemical pActivity 6.5)
PD139136: AADAT (covalent; biochemical pActivity 6.6)
PD139129: AADAT (covalent; biochemical pActivity 6.66)
PD139132: AADAT (covalent; biochemical pActivity 6.75)
PD139415: AADAT (covalent; biochemical pActivity 6.76)
PD136633: AADAT (covalent; biochemical pActivity 7.22)
US8933095, 16: AADAT (covalent; biochemical pActivity 7.23)
PD136637: AADAT (covalent; biochemical pActivity 7.34)
PD139411: AADAT (covalent; biochemical pActivity 7.35)
PD139134: AADAT (covalent; biochemical pActivity 7.4)
